Organism: Caenorhabditis elegans
Source: WormEnrichr library GO Biological Process 2018
Set type: genes annotated to a Gene Ontology biological process

Genes (46):
gcn-2 gpa-3 efl-1 emb-30 gpb-2 C04B4.1 fsn-1 sftb-1 rpt-2 mxl-2 sca-1 tir-1 skr-2 C04B4.2 kars-1 cog-1 skpo-1 atp-2 sam-10 met-2 tor-2 let-363 pek-1 lin-66 sea-2
T25B9.9 ned-8 rars-1 daf-2 eef-2 daf-7 kgb-1 eat-2 lin-22 atx-2 lim-6 spg-7 isp-1 clk-1 pqe-1 clec-38 gld-1 C04B4.4 laf-1 skr-1 cec-3

Gene list: negative regulation of macromolecule metabolic process (GO:0010605)
